# gga-miR-214

Organism: Gallus gallus
Source: miRDB v6.0
Method: targets predicted by MirTarget, scored from 50 to 100; a score above 80 is most likely real

Predicted targets, score 80 to 90 (139):
ABHD2, ACAP3, ACOT1L, ACVRL1, ADAM23, AGPAT5L, ALKBH5, AP1AR, ARF4, ARHGAP33, ARHGEF3, ATXN1L, C19orf44, C1QTNF7, C2orf50, C3orf18, C5orf24, CASP18, CCDC167, CCDC59, CD8A, CDO1, CLDN4, CLIP2, COLQ,
CPEB4, CRY2, DACH1, DEK, DMAP1, DNAJA3, EPC1, EXOC6B, F8, FAM78B, FBXL20, FGF14, FOXI2, FOXK1, GALNT18, GAS2L3, GPATCH3, GPNMB, GPR157, GPR85, GSK3A, GZF1, HMGN2P46, HNRNPU, HSPA12A,
IQSEC3, JAKMIP2, KATNB1, KDM3A, KIAA0930, KIAA1958, KLHL15, KSR1, L3MBTL4, LIF, LOC121106448, LRRN3, LYPLA2, MAK, MAST4, NADK2, NCOA4, NEO1, NEPRO, NEXMIF, NF1, NFATC2, NTRK2, OCSTAMP, OLFML2B,
PABPN1L, PAPD4, PIK3C3, PIK3CG, PIM1, PITPNM3, PLAGL2, PLEKHD1, PLPP3, PPARGC1A, PPIF, PPME1, PRKAR1A, PRKAR2A, PROX1, PSMC3IP, QKI, RAB11AL, RAP1GDS1, RBP1, RC3H1, RCSD1, RFWD2, RGS9, RHOB,
RNF216, RNF223, SEC24C, SH3PXD2A, SLC2A2, SLC7A5, SLC8A1, SLC9A3R2, SNX17, SPATA13, SPIN1, SPINT1, SPIRE1L, STK25, SYNE2, TAB3, TBC1D16, TDG, TGIF2, TM4SF1a, TMEM33, TMEM63C, TMEM8B, TNNT3, TOM1,
TRAF3, TRIM47, UBE2R2L, UGGT1, UNC5D, USP24, USP31, WASHC1, WBP2, WBP4, XKR6, ZBTB40, ZMAT4, ZNF608

Predicted targets, score 90 to 100 (58):
TMEM87B, ATP6V1D, SPRTN, MYCL, BTAF1, MTMR3, ASB10, SRM, HAPSTR1, DNAJC5, KLHDC10, MITD1, CENPI, RANGAP1, NUFIP2, ST8SIA5, LIPA, CECR1, FAM107B, KBTBD2, CAPN9, DAGLA, HOGA1, CDKL1, LYPD6,
NTMT1, CDK6, KIF21B, LOC107051846, TMPRSS6, IRF8, RAD51B, AMMECR1L, WDR33, TMEM161B, CXCR9, TNPO1, JAC1, NAA15, WDR31, JPH1, CDX1, TTYH3, LARP1, NOS1, UBE2H, SOS2, CPEB1, MIGA2, DNAJB6,
RBPJ, PLXDC2, CLASP1, DLL1, GBGT1, C6orf89, WDTC1, MIEF1

Transcript models since retired from RefSeq, score 80 or more (135):
XM_015289573, XM_015283950, XM_015280698, XM_015296326, XM_015286552, XM_015283446, XM_426509, XM_015275228, XM_015290012, XM_015286567, XM_015294839, XM_015286555, XM_015297222, XM_015283448, XM_015290014, XM_015286553, XM_015287881, XM_015283795, XM_004939658, XM_015294453, XM_015275365, XM_417326, XM_015283621, XM_015289870, XM_004947524,
XM_015283442, XM_015293332, XM_015302242, XM_015279655, XM_015275714, XM_015290015, XM_015283447, XM_015281665, XM_015282335, XM_425293, XM_015290539, XM_015278958, XM_004934455, XM_015286566, XM_004949031, XM_004942264, XM_015290013, XM_015286550, XM_015283443, XM_015299234, XM_015276478, XM_418948, XM_004943633, XM_015290536, XM_015290011,
XM_015290535, XM_004937324, XM_015286546, XM_015286562, XM_015283951, XM_015290017, XM_015278660, XM_015286556, XM_015286551, XM_015286565, XM_015290018, XM_015297221, XM_015290541, XM_415545, XM_003641234, XM_015277319, XM_015290007, XM_015294874, XM_015294842, XM_015273686, XM_015286533, XM_015283444, XM_015279053, XM_015286557, XM_417655,
XM_015290022, XM_015286559, XM_004938767, XM_015283445, XM_015286063, XM_015290540, XM_015283438, XM_015282466, XM_015282465, XM_015290537, XM_015297219, XM_015286549, XM_015294841, XM_015286571, XM_015290016, XM_015286572, XM_015283449, XM_015301620, XM_015281819, XM_015286532, XM_420892, XM_015290021, XM_015284317, XM_015286540, XM_015283441,
XM_015286564, XM_015286537, XM_015290008, XM_015286544, XM_015293915, XM_015277708, XM_015286554, XM_015275518, XM_015296458, XM_015294840, XM_015289871, XM_015283439, XM_417589, XM_015297746, XM_015286575, XM_420778, XM_015290538, XM_015289832, XM_015293471, XM_015286563, XM_015275131, XM_015294875, XM_004949695, XM_015286574, XM_015297220,
XM_004941832, XM_015290009, XM_015277707, XM_015286560, XM_415304, XM_015279656, XM_015286568, XM_015283450, XM_015290534, XM_015290532
